PCDH12 (Homo sapiens): relations recorded in MSigDB transcription factor motif sets

PCDH12 has its expression controlled by MSX1; MYOD1; REL; RELA; SOX9; TAL1; TCF3; TCF4; TFAP4; ZNF384.